Organism: Saccharomyces cerevisiae S288C
Source: Saccharomyces Genome Database phenotype annotations

Genes whose perturbation gives this phenotype (3):
- IRC8 (Irc8p): null, large-scale survey PMID:10407277
- YGR226C: null, large-scale survey PMID:10407277
- RTT106 (Rtt106p): null, large-scale survey PMID:10407277

Phenotype: resistance to chemicals: decreased (benzamidine)
Parent terms: is a resistance to chemicals: decreased
